Organism: Rattus norvegicus
Source: Enrichr library MoTrPAC 2023
Set type: genes responding to endurance training in rat tissues
Resource: https://motrpac-data.org/

Up-regulated or higher (212):
AABR07002870.2, AABR07024203.2, AABR07028769.1, AABR07054370.1, Abcb10, Acsl1, Agap1, Ago2, Akt2, Amfr, Ank1, Anp32e, Ap2a2, Arf5, Arhgef12, Arhgef37, Arl2bp, Arpp19, Asns, Atosb, Atp5f1b, Bag6, Bcas2, Bcl2l1, Bmp2k,
Bola3, C13h1orf226, C2h1orf54, Ccni, Cd36l1, Cd59b, Cdca3, Cdr2, Celf1, Cenpw, Cep104, Cep83, Cep89, Cetn3, Chac2, Chmp4bl1, Chp1, Cibar1, Cnbp, Cops3, Cox6a1, Cpne1, Cat, Creg1, Ctbp1,
Ctsb, Cux1, Dcun1d1, Dennd5a, Dhrs11, Dlst, Dmtn, Dnajb6, Eef1e1, Eef2k, Eif5, Ell2, Emb, Epb41, Eps15, Etfbkmt, Fads2, Fam117a, Fam20c, Fam220a, Fam89b, Fech, Fis1, Fn3krp, Foxo4,
Gabarapl2, Gabarapl3, Gch1, Gclm, Gda, Gfi1b, Gltp, Gpcpd1, Gpr4, Gpx4, Hagh, Haus4, Hbs1l, Hemgn, Hint1, Hipk1, Hk1, Hmbs, Hmgcll1, Hypk, Ifrd2, Iqsec1, Isca2, Iscu, Itfg1,
Kmt5a, Lig4, Lmna, LOC100912564, Lpin2, Map2k3, Marchf2, Mast2, Max, Maz, Memo1, Mff, Mical2, Mical3, Mki67, Mmp15, E2f2, Mtmr3, Mxi1, Nadk2, Natd1, Ndufa12, Nedd4l, Pabpc1, Pabpc4,
Pip5k1b, Pkn2, Plcl2, Plekhb1, Plekho1, Pnpla8, Ppm1a, Ppp1cb, Ppp1r13b, Psme4, Ptdss2, Ptp4a2, R3hdm4, Rab5c, Rab6a, Ralbp1, Rb1cc1, Rbm33, Rexo2, Rffl, Riok3, Rmdn3, Rmnd5a, Rnf11, Rnf123,
Rnf187, Rnf5, Rsad2, Sdc3, Serinc3, Sik3, Slc16a10, Slc25a20, Slc25a37, Slc25a51, Slc4a1, Slc6a9, Smap1, Smarcb1, Smox, Snca, Snx3, Specc1, Spta1, Sptb, Sptbn2, St3gal5, Stradb, Stxbp1, Svip,
Spr, Tfdp2, Tfrc, Tinagl1, Tk1, Tmcc2, Tmem127, Tmem144, Tmem183a, Tmf1, Tom1l1, Top1, Tpm1, Tprg1l, Trak2, Tsg101, Tsn, Tspyl1, Tubb4b, Ubac1, Ube2c, Ube2m, Ube2o, Ube2r2, Ubqln4,
Urah, Usf3, Usp15, Vopp1, Wasf2, Wdr26, Wipi1, Ybx2, Ypel5, Zfand5, Zfp180, Zfpm1

Down-regulated or lower (53):
- AABR07017626.1
- AABR07057436.1
- AABR07061950.1
- Aass (aminoadipate-semialdehyde synthase)
- Abcc6 (ATP binding cassette subfamily C member 6)
- Acsm1 (acyl-CoA synthetase medium-chain family member 1)
- Aldh1l2 (aldehyde dehydrogenase 1 family, member L2)
- Angptl8 (angiopoietin-like 8)
- Tat (tyrosine aminotransferase)
- Atoh8 (atonal bHLH transcription factor 8)
- Ces2h (carboxylesterase 2H)
- Cfhr2l1 (complement factor H-related 2-like 1)
- Chdh (choline dehydrogenase)
- Clcn1 (chloride voltage-gated channel 1)
- Clmn (calmin)
- Cps1 (carbamoyl-phosphate synthase 1)
- Creb3l3 (cAMP responsive element binding protein 3-like 3)
- Ctnna2 (catenin alpha 2)
- Cyp2a3 (cytochrome P450, family 2, subfamily a, polypeptide 3)
- Cyp2b3 (cytochrome P450, family 2, subfamily b, polypeptide 3)
- Cyp2c6-ps2 (cytochrome P450, family 2, subfamily C, polypeptide 6, pseudogene 2)
- Cyp2j10 (cytochrome P450, family 2, subfamily j, polypeptide 10)
- Cyp4a2 (cytochrome P450, family 4, subfamily a, polypeptide 2)
- Dstl1 (dystonin like 1)
- Eif3el1 (eukaryotic translation initiation factor 3, subunit E like 1)
- Eno2 (enolase 2)
- Etnppl (ethanolamine-phosphate phospho-lyase)
- Fgfr4 (fibroblast growth factor receptor 4)
- Fxyd1 (FXYD domain-containing ion transport regulator 1)
- Ghr (growth hormone receptor)
- Hjv (hemojuvelin BMP co-receptor)
- Hnf1b (HNF1 homeobox B)
- Igsf5 (immunoglobulin superfamily, member 5)
- Mbl1 (mannose binding lectin 1)
- Mt2 (metallothionein 2)
- Mug2 (murinoglobulin 2)
- Mup4 (major urinary protein 4)
- NEWGENE_1311937 (transmembrane protein 125)
- Pnpla2 (patatin like domain 2, triacylglycerol lipase)
- Rab17 (RAB17, member RAS oncogene family)
- Rarres2 (retinoic acid receptor responder 2)
- Rhod (ras homolog family member D)
- Setd3 (SET domain containing 3, actin N3(tau)-histidine methyltransferase)
- Siglecl1 (SIGLEC family like 1)
- Slc22a1 (solute carrier family 22 member 1)
- Slc22a30 (solute carrier family 22 member 30)
- Slc2a2 (solute carrier family 2 member 2)
- Slc39a4 (solute carrier family 39 member 4)
- Slc6a13 (solute carrier family 6 member 13)
- Slco1a4 (solute carrier organic anion transporter family, member 1a4)
- Thrsp (thyroid hormone responsive)
- Urad (ureidoimidazoline (2-oxo-4-hydroxy-4-carboxy-5-) decarboxylase)
- Wdr62 (WD repeat domain 62)

Gene set: T30-Blood-Rna Male 2W
